Organism: Rattus norvegicus
Source: Alliance of Genome Resources disease annotations
Evidence codes: IEA electronic annotation

Associated genes (6):
- Fgfr2 (fibroblast growth factor receptor 2): implicated via orthology, IEA based on FGFR2 (Hsa)
- Amhr2 (anti-Mullerian hormone receptor type 2): marker via orthology, IEA based on AMHR2 (Hsa)
- St14 (ST14 transmembrane serine protease matriptase): marker via orthology, IEA based on ST14 (Hsa)
- Inha (inhibin subunit alpha): marker via orthology, IEA based on INHA (Hsa)
- Pou5f1 (POU class 5 homeobox 1): marker via orthology, IEA based on POU5F1 (Hsa)
- Kit (KIT proto-oncogene receptor tyrosine kinase): implicated via orthology, IEA based on KIT (Hsa)

Disease: dysgerminoma
A germ cell cancer that derives from cells that give rise to egg cells.
Identifier: DOID:4441
Synonyms: disgerminoma; disgerminomas; dysgerminomas
Parent terms: is a ovarian cancer; is a germinoma
